# Beckwith-Wiedemann syndrome due to CDKN1C mutation

Organism: Homo sapiens
Source: GenCC gene-disease validity submissions

Genes (1):
- CDKN1C (cyclin dependent kinase inhibitor 1C): supportive (autosomal dominant, Orphanet) PMID:20301568 PMID:20803657; definitive (autosomal dominant, ClinGen) PMID:7820926 PMID:8646780

Identifier: MONDO:0016476
